AFAP1 (Homo sapiens): relations recorded in MSigDB transcription factor motif sets

AFAP1 has its expression controlled by LEF1; NKX2-1; PCBP1; STAT4; STAT5A.